Dag1
Mus musculus, miEAA, NPInter mature

microRNAs (4):
mmu-miR-743a-3p, mmu-miR-1192, mmu-miR-1953, mmu-miR-140-3p
